microRNA set: SLC25A26
Species: Homo sapiens
Database: miEAA, NPInter mature

microRNAs (61):
hsa-miR-101-3p, hsa-miR-1179, hsa-miR-1236-3p, hsa-miR-1237-3p, hsa-miR-1263, hsa-miR-128-3p, hsa-miR-1283, hsa-miR-139-3p, hsa-miR-142-3p, hsa-miR-144-3p, hsa-miR-150-3p, hsa-miR-154-3p, hsa-miR-199a-3p, hsa-miR-199b-3p, hsa-miR-19a-3p, hsa-miR-19b-1-5p, hsa-miR-2114-3p, hsa-miR-216b-5p, hsa-miR-22-3p, hsa-miR-26a-1-3p, hsa-miR-26a-2-3p, hsa-miR-3122, hsa-miR-3149, hsa-miR-3175, hsa-miR-323b-3p,
hsa-miR-340-3p, hsa-miR-379-3p, hsa-miR-382-3p, hsa-miR-4278, hsa-miR-4282, hsa-miR-4301, hsa-miR-4302, hsa-miR-493-3p, hsa-miR-493-5p, hsa-miR-495-3p, hsa-miR-513a-3p, hsa-miR-517-5p, hsa-miR-518a-3p, hsa-miR-520d-3p, hsa-miR-520g-3p, hsa-miR-520h, hsa-miR-524-3p, hsa-miR-527, hsa-miR-539-5p, hsa-miR-548a-5p, hsa-miR-548b-3p, hsa-miR-548c-3p, hsa-miR-548d-3p, hsa-miR-548m, hsa-miR-548v,
hsa-miR-561-3p, hsa-miR-568, hsa-miR-5688, hsa-miR-582-3p, hsa-miR-590-3p, hsa-miR-624-3p, hsa-miR-659-3p, hsa-miR-664a-3p, hsa-miR-9-3p, hsa-miR-942-5p, hsa-miR-96-3p
